# Branchiooculofacial syndrome

Organism: Homo sapiens
Source: Enrichr library Rare Diseases GeneRIF ARCHS4 Predictions
Set type: genes associated with a disease
Resource: https://www.ncbi.nlm.nih.gov/gene/about-generif

Genes (200):
ZNF598, SHB, DMPK, PLXNB2, PKDCC, TMEM129, ARHGEF16, SLC25A29, NCOR2, STRN4, TNRC18, DUS1L, ZNF358, FKBP10, CDC34, DDX11, KCNJ16, ZBED10P, ZNF219, MED25, CAMSAP3, ERF, ZNF865, TRAF4, RAB11FIP3,
SSH3, CNOT3, LAMB2, DDR1, CDT1, PDLIM7, PLXNA1, BCAM, IER5L, ARHGEF17, FBRSL1, SCRIB, BCAR1, CELSR1, SCAF1, SERINC2, TMEM184B, FGFRL1, SGSM2, LZTS2, ZNF664, RNF40, LSR, ANKRD52, INPP5E,
PTBP1, FOXP4, AFDN, SH3GLB2, DVL3, ZMIZ2, PAX9, METRN, PRR12, DYRK1B, RTKN, DVL1, NR2F6, ISYNA1, HSF1, PCGF2, VWA1, CDH24, ZNF768, NELFB, SOX12, ZNF629, PRRC2A, INPPL1, OBSL1,
UBA1, CDC42EP1, CBX2, IFT140, TSPAN9, CCHCR1, AP3D1, SHROOM3, C8orf82, CUL7, EPHB4, EPHB3, MBD3, HOXD10, FBXL19, ATN1, PTK7, TSC2, DAG1, TONSL, IRF2BP1, CUEDC1, TMEM132A, NECTIN2, JUP,
ARVCF, ZBTB12, LAMA5, DENND2B, EPN1, MAPK15, MTA1, CIC, ARFGAP1, ACTN4, NFATC4, PIK3R2, LRRC61, B4GALNT3, DVL2, EPS8L1, EPS8L2, KDELR1, WDR90, ZNF205, LRP5, FBXL6, CARM1, PTPN23, SF3A2,
MDK, CPSF1, RHBDF1, STK25, BTBD2, ZBTB45P2, BOD1, SORBS3, NR2F2, IGSF9, ZNF444, NHSL3, ZFP41, TEAD3, DNAAF3, BAIAP2L1, SLC2A4RG, JMJD8, COL18A1, GPAA1, GPS1, CEP170B, PPP1R13L, PPDPF, LRFN4,
CDK16, TMEM94, PTPRF, PTMS, PLXNB1, SLC4A2, HDGF, BAG6, INTS1, DYNC2I2, LMF2, ARHGAP39, CHERP, NECAB3, CYTH2, CNOT12, DDX54, B4GALT2, SLC52A2, AGRN, RING1, SMARCA4, SLC33A2, EFS, PPP1R16A,
AKT1S1, SLC25A10, FBXO17, GIPC1, PIGQ, REPIN1, TEAD2, ECI1, SAMD4B, RHPN1, TPM1, CSNK1E, ATXN2L, MYO1C, TMEM259, PTOV1, TBX1, MLLT1, SACK1H, RAI1, SEMA3F, SMO, GLIS2, SLC12A4, FZD1
